Organism: Aspergillus nidulans FGSC A4
Source: Gene Ontology annotations
Aspect: biological process
Evidence codes: IBA biological aspect of ancestor

Genes annotated directly (1):
- ANIA_06689 (uncharacterized protein): involved in, IBA

GO term: endoplasmic reticulum tubular network membrane organization
A process that is carried out at the cellular level which results in the assembly, arrangement of constituent parts, or disassembly of the endoplasmic reticulum (ER) tubular network membrane.
Identifier: GO:1990809
Parent terms: is a endoplasmic reticulum tubular network organization; is a endoplasmic reticulum membrane organization
